Organism: Homo sapiens
Source: HumanCyc, ConsensusPathDB

Genes (3):
- ALDH3A2 (aldehyde dehydrogenase 3 family member A2)
- HACL1 (2-hydroxyacyl-CoA lyase 1)
- FA2H (fatty acid 2-hydroxylase)

Pathway: fatty acid α-oxidation III
